Organism: Mus musculus
Source: CellMarker 2.0
Tissue: Heart muscle
Condition: normal

Marker genes (2):
- Cd74 (CD74 antigen (invariant polypeptide of major histocompatibility complex, class II antigen-associated)): experiment (PMID 33839759)
- Lyve1 (lymphatic vessel endothelial hyaluronan receptor 1): experiment (PMID 33839759)

Cell type: Immune cell, Heart muscle
Cell Ontology: CL:0000738
Papers: Single-cell dual-omics reveals the transcriptomic and epigenomic diversity of cardiac non-myocytes. Cardiovascular research 2021 (PMID 33839759)
